Gene list: leaf
Species: Homo sapiens
Database: Harmonizome dataset GeneRIF Biological Term Annotations
Description: A lateral outgrowth from a plant stem that is typically a flattened expanded variably shaped greenish organ, constitutes a unit of the foliage, and functions primarily in food manufacture by photosynthesis. (BRENDA Tissue and Enzyme Source Ontology, BTO_0000713)
Set type: biological term
Association: gene-biological term associations from literature-supported statements describing functions of genes
Measurement: association by literature curation

Genes (7):
CRP, MIR137, MIR145, MIR153-1, MIR181B1, MIRLET7D, RELA
